Organism: Homo sapiens
Source: Harmonizome
curated annotations of genes with molecular functions

TDO2, TPH1 (tryptophan 5-monooxygenase activity; Catalysis of the reaction: L-tryptophan + tetrahydrobiopterin + O2 = 5-hydroxy-L-tryptophan + 4-alpha-hydroxytetrahydrobiopterin + H2O. (Gene Ontology, GO_0004510))
MCCC1, MCCC2 (methylcrotonoyl-CoA carboxylase activity; Catalysis of the reaction: 3-methylbut-2-enoyl-CoA + ATP + bicarbonate = trans-3-methylglutaconyl-CoA + ADP + 2 H(+) + phosphate. (Gene Ontology, GO_0004485))
ABAT (4-aminobutyrate transaminase activity; Catalysis of the reaction: 4-aminobutanoate + amino group acceptor = succinate semialdehyde + amino acid. (Gene Ontology, GO_0003867))
NPY, PPY, PYY, PYY3 (neuropeptide Y receptor binding; Interacting selectively and non-covalently with a neuropeptide Y receptor. (Gene Ontology, GO_0031841))
OARD1 (purine nucleoside binding; Interacting selectively and non-covalently with a purine nucleoside, a compound consisting of a purine base linked either to ribose or deoxyribose. (Gene Ontology, GO_0001883))
FADS1, RAPSN, SCD, SCD5 (acyl-CoA desaturase activity; Catalysis of the reaction: acyl-CoA + reduced acceptor + O2 = desaturated-acyl-CoA + acceptor + 2 H2O. (Gene Ontology, GO_0016215))
CPOX (coproporphyrinogen oxidase activity; Catalysis of the reaction: coproporphyrinogen III + 2 H(+) + O(2) = 2 CO(2) + 2 H(2)O + protoporphyrinogen IX. (Gene Ontology, GO_0004109))
GCK, HK1, HK2, HK3, HKDC1 (hexokinase activity; Catalysis of the reaction: ATP + D-hexose = ADP + D-hexose 6-phosphate. (Gene Ontology, GO_0004396))
MTAP, PYGB, PYGL, PYGM (1,4-alpha-oligoglucan phosphorylase activity; Catalysis of the reaction: 1,4-alpha-D-glucosyl(n) + phosphate = 1,4-alpha-D-glucosyl(n-1) + alpha-D-glucose 1-phosphate. The name should be qualified in each instance by adding the name of the natural substrate, e.g. maltodextrin phosphorylase, starch phosphorylase, glycogen phosphorylase. (Gene Ontology, GO_0004645))
OXTR (oxytocin receptor activity; Combining with oxytocin to initiate a change in cell activity. (Gene Ontology, GO_0004990))
QPCT, QPCTL (glutaminyl-peptide cyclotransferase activity; Catalysis of the reaction: L-glutaminyl-peptide = 5-oxoprolyl-peptide + NH3. (Gene Ontology, GO_0016603))
DARS1, DARS2 (aspartate-tRNA ligase activity; Catalysis of the reaction: ATP + L-aspartate + tRNA(Asp) = AMP + diphosphate + L-aspartyl-tRNA(Asp). (Gene Ontology, GO_0004815))
CR1 (complement component C3b receptor activity; Combining with the C3b product of the complement cascade and transmitting the signal from one side of the membrane to the other to initiate a change in cell activity. (Gene Ontology, GO_0004877))
TAAR5 (trimethylamine receptor activity; Combining with the biogenic amine trimethylamine to initiate a change in cell activity. (Gene Ontology, GO_1990081))
EPHX1 (cis-stilbene-oxide hydrolase activity; Catalysis of the reaction: cis-stilbene oxide + H2O = (+)-(1R,2R)-1,2-diphenylethane-1,2-diol. (Gene Ontology, GO_0033961))
PPM1A, PPM1F, PPP3CA, PPP3CB, PPP3CC (calmodulin-dependent protein phosphatase activity; Catalysis of the reaction: protein serine/threonine phosphate + H2O = protein serine/threonine + phosphate, dependent on the presence of calcium-bound calmodulin. (Gene Ontology, GO_0033192))
ARF4, ART1, SIRT6 (NAD+-protein-arginine ADP-ribosyltransferase activity)
ANXA1, ANXA2, ANXA2P2 (phospholipase A2 inhibitor activity; Stops, prevents or reduces the activity of the enzyme phospholipase A2. (Gene Ontology, GO_0019834))
HEXA, HEXB, HEXD, OGA (beta-N-acetylhexosaminidase activity; Catalysis of the hydrolysis of terminal non-reducing N-acetyl-D-hexosamine residues in N-acetyl-beta-D-hexosaminides. (Gene Ontology, GO_0004563))
OLAH (palmitoyl-[acyl-carrier-protein] hydrolase activity; Catalysis of the reaction: palmitoyl-[acyl-carrier protein] + H2O = [acyl-carrier protein] + palmitate. (Gene Ontology, GO_0016296))
GCNA, CASP8AP2, RNF111, RNF4, SIMC1 (SUMO polymer binding; Interacting selectively and non-covalently with a polymer of the small ubiquitin-like protein SUMO. (Gene Ontology, GO_0032184))
LACC1 (guanosine phosphorylase activity)
CD22, LILRA2 (IgM binding; Interacting selectively and non-covalently with an immunoglobulin of the IgM isotype. (Gene Ontology, GO_0001791))
PMVK (phosphomevalonate kinase activity; Catalysis of the reaction: (R)-5-phosphomevalonate + ATP = (R)-5-diphosphomevalonate + ADP + H(+). (Gene Ontology, GO_0004631))
PIWIL1, PIWIL2, PIWIL3, PIWIL4, TEX19 (piRNA binding; Interacting selectively and non-covalently with a piRNA, a Piwi-associated RNA, a 24- to 30-nucleotide RNA derived from repeat or complex DNA sequence elements and processed by a Dicer-independent mechanism. (Gene Ontology, GO_0034584))
SIVA1 (CD27 receptor binding; Interacting selectively and non-covalently with a CD27, a receptor found on the surface of T cells and some B cells and NK cells. (Gene Ontology, GO_0005175))
CALCRL, RAMP2, RAMP3 (adrenomedullin receptor activity; Combining with adrenomedullin to initiate a change in cell activity. (Gene Ontology, GO_0001605))
BHMT2 (S-methylmethionine-homocysteine S-methyltransferase activity; Catalysis of the reaction: S-methyl-L-methionine + L-homocysteine = 2 L-methionine + H+. (Gene Ontology, GO_0061627))
AOAH (acyloxyacyl hydrolase activity; Catalysis of the reaction: 3-(acyloxy)acyl group of bacterial toxin = 3-hydroxyacyl group of bacterial toxin + a fatty acid. (Gene Ontology, GO_0050528))
MPPE1 (GPI-mannose ethanolamine phosphate phosphodiesterase activity)

Collection: GO Molecular Function Annotations 2023
